Organism: Rattus norvegicus
Source: miRDB v6.0
Method: targets predicted by MirTarget, scored from 50 to 100; a score above 80 is most likely real

Predicted targets, score 80 to 90 (2):
Ap5m1, Emc3

Predicted targets, score 90 to 100 (2):
- Csnk1g3 (casein kinase 1, gamma 3)
- Mettl15 (methyltransferase 15, mitochondrial 12S rRNA N4-cytidine)

microRNA: rno-miR-3579
